S-(hydroxymethyl)glutathione dehydrogenase (NAD+) activity
Mus musculus, Gene Ontology annotations

Catalysis of the reaction: S-(hydroxymethyl)glutathione + NAD+ = S-formylglutathione + NADH + H+.

Identifier: GO:0106322
Parent terms: is a S-(hydroxymethyl)glutathione dehydrogenase [NAD(P)+] activity
Aspect: molecular function
Evidence codes: IEA electronic annotation; ISO sequence orthology; ISS sequence or structural similarity

Genes annotated directly (1):
- Adh5 (alcohol dehydrogenase 5 (class III), chi polypeptide): enables, ISS; IEA; ISO
